Organism: Homo sapiens
Source: Comparative Toxicogenomics Database

Marker or mechanism genes (5):
- CYP4A14: PMID 18559427
- H19 (H19 imprinted maternally expressed transcript): PMID 18559427
- LCN2 (lipocalin 2): PMID 18559427
- TFF3 (trefoil factor 3): PMID 18559427
- UBD (ubiquitin like modifier D): PMID 18559427

Disease: Hepatitis, Animal
Identifier: MESH:D006520
